PMC3733085 F2
Homo sapiens, Enrichr library PFOCR Pathways 2023

Study: PMC3733085
Set type: genes read from a pathway figure of a published paper
Resource: https://pfocr.wikipathways.org/

Genes (14):
FLNB, FH, C1S1, CD55B, C1RB, CD55, C1RA, C1R, C1S, C5, C3, TCN1, C1S2, CD46
